PMC5012577-pone.0161608.s003.xlsx-PNV Preg Up Confident txt-Unnamed 1
Homo sapiens, Enrichr library Rummagene signatures

Study: PMC5012577
Set type: gene sets mined from supplementary tables of open-access papers
Resource: https://rummagene.com/

Labelled up (778):
TSPAN33, HIF1A, CEL, HMGCS2, MAP3K8, MDM2, PITX2, PRSS36, TPST2, FURIN, APOM, TOP3B, GPR160, VSTM5, MXD1, ESM1, SKAP1, CTTNBP2, GNE, ALS2CL, GCM1, DPP4, GPX3, CRISPLD1, RDH8,
TMEM174, LAMC1, XPR1, SNX22, IGF1R, GIPC3, PVALB, TFCP2L1, FERMT1, RBP4, KLF13, HBEGF, NOPCHAP1, MFNG, PISD, TRPV6, EGFL8, TIMP1, LRAT, FADS3, MARVELD3, TSC22D1, SEZ6, ABHD3, CITED4,
PTP4A1, CYP26A1, PLA2G12B, GRSF1, GLTPD2, IL1R2, HSPB8, SLC22A23, IGFBP3, OCLN, CPM, NPC1, MOCS2, AFP, SAT1, ADAMTS4, ZDHHC8, ZDHHC9, SLC11A2, MAB21L2, SLC41A2, IGF2BP1, PRKCD, CYBB, VGLL3,
ITGA2B, MMP27, B3GNT5, OXTR, NR1H4, TCN2, TIMP3, ATP6V0B, KRTCAP3, GALR3, GABARAPL2, ARL15, SHISA4, CDH3, ALPL, OSBPL3, CAMK1D, IRAK2, WNT11, CPVL, FUCA2, TMEM184B, CERS2, USP50, KCNK3,
PAXX, HYAL2, RAB42, F13B, GRN, TOR4A, GCHFR, GRAMD1A, RGS16, DUSP26, PGAP6, GTF2H5, HEBP1, EPB41L5, GAMT, BCO1, SERPINC1, SDS, BAMBI, BHLHA15, ATP6AP1, OAT, GPRC5C, INPP5J, THOC7,
PLA2G2E, KLF1, FAM151A, SLC6A9, NACC2, MAMDC4, SLC5A11, RHPN2P1, CBLN3, ANKH, SNAI3, SPINT2, GJB3, SLC30A1, DNASE1L2, IER3, LOX, SEMA6A, LYPD6B, ATP7B, IL4I1, ENTPD5, ERBB4, ACP3, ALDH1B1,
SLC18A2, BHMT2, ALPK3, SPRY4, PDZK1P1, SCN2A, OVOL2, GCLC, SH3TC1, TNFAIP3, TMEM267, CLSTN1, CDKN1A, ENTPD8, SH3RF1, LAMP1, TNF, SLC45A4, TAFA4, SERP2, CRACD, LPAR3, SEMA6D, ENTPD2, PVR,
RAB43, CCNG2, IL6ST, NR2F6, PXDC1, SLC35F6, SLC16A12, STARD10, CLIC6, F9, VAV3, TRPV5, ADAMTS1, TAL1, ADRA2C, DYDC2, SLC13A3, HNF1B, FAM110C, KCNIP1, PDSS2, PPM1H, ELL2, BDNF, ANGPT2,
APOA1, STK40, TUBAL3, MFGE8, MUC1, SDCBP2, TXNRD1, LRP2, SLC35E3, IL10, PKD2, SLC44A4, ASAH1, MET, FMO2, BTBD3, SIGLEC1, SBNO2, PC, CCDC198, SLC10A2, CDH17, GPLD1, SLC16A5, CTSZ,
IMMP2L, TBC1D22B, RBBP9, CD47, PRCP, CARD10, TMEM229A, PLLP, IL6R, UGT8, AFM, EPOR, ARRDC2, PDLIM1, PTPRR, ECM1, NHERF1, FAM107B, CPEB2, EXOC3L2, PRDM1, NELFCD, CD59, PLEKHB2, CD164,
STC1, PRXL2A, SELENOP, SLC17A5, TM6SF2, MAGI1, VIL1, LCAT, NUPR1, FNDC3B, B4GALT3, SSH2, KLF15, UBE2QL1, STARD8, AGTRAP, HPGD, ABCC2, HAAO, PLBD1, TMEM47, DENND1C, PADI2, GNAI1, FRMPD1,
PLEKHJ1, FGL1, AK4P3, CD99L2, PIGR, MYBPC3, GATM, DLL4, ITPRID2, SEC23B, SLC15A1, SLC5A5, SUSD6, TMEM207, CLCN5, IGFBP1, RORC, SUCO, GRTP1, PIGZ, SSTR1, GJA5, SERP1, FBLN1, SLC30A2,
GBA1, MELTF, SMAD6, CAV3, SESN2, SLC39A9, ADIPOR2, PRPH, ETNPPL, RUNX1, F2RL1, ADGRV1, RDH10, RNF122, RPS6KA1, NKX2-3, PYGM, SETD6, CREG1, MYL4, PAPSS2, SERPINB7, LRRC7, UPP1, ADAMTS3,
OTC, MFHAS1, MGLL, LLGL2, CREB3L1, RHPN2, WDR88, GADD45B, GLT1D1, SLC45A3, CALB2, ERBB3, CRYAB, IGF2BP3, ENPP1, IL6, TPD52, CLDN6, GSR, STAB2, GPX1, NEDD9, TMPRSS11F, ATP11A, TMEM72,
PRKAG3, VTN, SLC3A1, KLRG2, PTGS2, GABRP, DAO, HPD, VOPP1, RIDA, ARRDC4, DMTN, SCRN1, EDEM3, IL10RA, MMP7, SLC43A3, UCK2, CD274, PDCD1LG2, MAB21L3, MUC13, PIM3, PAX8, PLAT,
TPI1, TXNDC11, SLCO2A1, TBC1D20, EPS8L3, AQP8, CEBPD, BCL7A, ASPHD2, GDPD5, RBMS3, DUSP5, LY96, WNT4, DPYS, SALL1, SLC1A1, MB21D2, RUFY4, ODAM, TTR, KIF12, TOR2A, FABP2, CCNG1,
SERPINE1, CSTB, FGF9, PPARD, TMEM38B, DPYSL5, IL17A, SLC39A8, PHYHD1, RIPK2, CHI3L1, GJA1, PDIA5, IL1A, NOXA1, PPP1R1C, LGALS2, SLC22A6, OSMR, ST8SIA6, PTH, TTC24, PPP1R15B, S100A6, HTR2A,
PCK1, ACSL5, PLA2G15, CDHR2, ABHD6, COL9A1, FAM3C, SLC7A4, SPIC, GCAT, SPAM1, ZPLD1, BMP3, MAFF, CEBPB, HHIP, HAND1, SYNJ2, HNF4A, ENDOU, NOS3, SLC66A1, BRI3, F7, SLC16A1,
AQP7, SBSPON, SATB2, CHRM2, ADAMTSL4, APOA4, PLET1, RANBP3L, TRIB1, CTNNAL1, ERMAP, UBASH3B, SERPINA10, AP1S3, TAC3, TINAG, ADM2, HOXB6, STK10, TAMALIN, SLC49A3, ST14, NAGA, SMPD1, TC2N,
MOGAT1, NTN4, SLC28A1, CTSH, DCXR, CILP2, NEU1, BSG, ATP6V1B1, CLEC4G, SERPINB2, KEL, KCNK6, TBX20, PROM1, SLC26A4, DIPK2B, CATSPERG, TNC, VEGFA, JMY, ALDH18A1, FGG, FN1, HOXB7,
COLGALT2, CDK18, FGFR3, ZFP36, GCDH, KRT18, SHISAL1, CDH24, RNASEL, FFAR4, STX3, CDX2, ANGPTL7, TG, CHAC1, TEX264, TNFSF10, ENPP3, FLT1, UBE2H, TMEM82, KLF9, FGA, TMEM88, USP53,
HAVCR1, LGSN, CA12, R3HDML, PRR18, FBXO7, FAM32A, NCMAP, LAMTOR3, LIMA1, NTN3, HNF1A, MREG, BMF, SDC4, AMER2, TIPARP, NRTN, AK4, ARG1, ABCG1, SLC2A1, NAGPA, EVA1B, TUBB1,
PAX1, SLC25A33, TMPRSS13, SERPINA1, AQP7P3, AQP7B, MAPK4, BCAT1, ISG20, APOLD1, ABCA2, GADD45A, CPS1, LRP10, DAG1, MYO15B, CISD2, RGCC, MXD3, ATP1B2, RNF114, ENTREP3, RCAN1, LAT, TMEM9B,
HKDC1, ADORA2A, TGFBR2, FBXO41, CDH16, GRB7, CITED2, PON3, NFIL3, CLU, SIGLECL1, EPAS1, SOCS1, IGFBPL1, FCER2, SLC7A9, TMEM92, WFDC2, LFNG, PDZK1, CIB3, PLEKHG3, MIOX, SEMA4F, KLKB1,
PATJ, F3, PLIN2, FICD, KLHDC7A, PAH, CNTN5, ULK2, ADAMTS7, ATP13A4, PTGES, IFITM5, SLC27A5, FGB, LYVE1, PTX3, SEC62, CDO1, PFDN1, GUCA2B, TIFAB, SPOUT1, TTC13, GLDC, ATG4D,
SERPINA11, PTGER4, SOCS3, KCNE3, STRIP2, UBD, TMEM169, EPB41L4B, EPB42, SLC12A1, CPA4, GCH1, CTSA, EPS8, SLC7A5, ANGPTL6, ATP6V0A4, APOA5, RHOBTB3, NPC1L1, APOA2, SLC25A13, GREM1, ANKRD1, PLCL1,
TMEM37, ARL6IP5, PPARGC1A, PTH1R, NR0B1, NABP1, TAT, IL1RAP, SCGB3A2, IRS2, GJB1, SLC31A1, PTPRJ, TINAGL1, MBOAT1, CIDEC, NADK, RTN4, CNPY4, NCKAP5, TRAF4, ST8SIA2, UPK3A, KAT2B, AASDH,
ALDH8A1, STK17B, CHPT1, NDST4, HSPG2, HTR1B, GUSB, PGF, HSD17B11, ANXA3, SLC31A2, LGMN, IFI30, DLX3, GM2A, GLRX, MFAP3L, MIDN, PDE6C, NIPA1, AMN, SLC16A9, HPN, RASSF6, LHFPL5,
KANK3, SEMA4C, SLC35A1, CRIM1, THSD4, SIGLEC24P, SLC43A1, FNDC4, NPL, DUSP6, B3GNT7, PGPEP1, PRSS8, RASEF, KIF21B, RHOU, FABP1, SLC5A6, CPT1A, ATP6V1C2, TMEM178A, PLA2G4A, TMEM170B, DSEL, SLC9A2,
LATS2, SOD3, OPHN1, TSC22D2, DOK7, LIPC, MDFIC, TNFRSF12A, XBP1, MSX1, SBK3, TMEM86A, MOB3C, ADM, SLC4A1, SELENOS, TACSTD2, YJEFN3, SEMA7A, LSR, LMAN1L, SLC1A2, SGK1, SERPINF2, RNF130,
TPP1, PLA2G10, SERPIND1, SLC3A2, SLC26A1, CXXC5, ASPRV1, APOC1, FZD5, CCN2, SEMA6C, GLUL, PREP, HEXB, GJB4, TMEM9, LMTK2, EGFR, CCN4, ERRFI1, LDB3, EFNA1, DR1, STK3, VAT1L,
SPTA1, MYOZ2, CSGALNACT2
